proximal costal vein
Drosophila melanogaster, Alliance of Genome Resources curated wild-type expression

Proximal-most segment of the costal vein. It bears two rows (dorsal an ventral) of bracted microchaetae with a single unbracted microchaeta between the two rows.

Identifier: FBbt:00004758
Synonyms: PCo
Parent terms: is a wing vein segment; part of costal vein

Genes expressed here (1):
- Ten-m (Tenascin major): (wandering third instar larval stage, immunohistochemistry) PMID:9142491
